Set: muscular dystrophy
Species: Homo sapiens
Database: Harmonizome dataset HPO Gene-Disease Associations
Description: A myopathy is characterized by progressive skeletal muscle weakness degeneration. (Human Disease Ontology, DOID_9884)
Link: http://compbio.charite.de/hpoweb/showterm?id=HP:0003560
Set type: phenotype
Association: gene-phenotype associations by mapping disease genes to disease phenotypes
Measurement: association by data aggregation

Genes (36):
- ANO5 (anoctamin 5)
- B3GALNT2 (beta-1,3-N-acetylgalactosaminyltransferase 2)
- B3GNT1
- BAG3 (BAG cochaperone 3)
- CAVIN1 (caveolae associated protein 1)
- CHKB (choline kinase beta)
- CRPPA (CDP-L-ribitol pyrophosphorylase A)
- CRYAB (crystallin alpha B)
- DMD (dystrophin)
- DNAJB6 (DnaJ heat shock protein family (Hsp40) member B6)
- DPM1 (dolichyl-phosphate mannosyltransferase subunit 1, catalytic)
- DYSF (dysferlin)
- FKRP (fukutin related protein)
- FKTN (fukutin)
- GK (glycerol kinase)
- GMPPB (GDP-mannose pyrophosphorylase B)
- HNRNPDL (heterogeneous nuclear ribonucleoprotein D like)
- LAMA2 (laminin subunit alpha 2)
- LARGE1 (LARGE xylosyl- and glucuronyltransferase 1)
- LMNA (lamin A/C)
- MYOT (myotilin)
- NR0B1 (nuclear receptor subfamily 0 group B member 1)
- PLEC (plectin)
- POMGNT1 (protein O-linked mannose N-acetylglucosaminyltransferase 1 (beta 1,2-))
- POMK (protein O-mannose kinase)
- POMT1 (protein O-mannosyltransferase 1)
- POMT2 (protein O-mannosyltransferase 2)
- RYR1 (ryanodine receptor 1)
- SELENON (selenoprotein N)
- SGCA (sarcoglycan alpha)
- SYNE2 (spectrin repeat containing nuclear envelope protein 2)
- TCAP (titin-cap)
- TMEM43 (transmembrane protein 43)
- TNPO3 (transportin 3)
- TRIM32 (tripartite motif containing 32)
- TTN (titin)
